translation regulator activity
Candidozyma auris, Gene Ontology annotations

Any molecular function involved in the regulation of initiation, activation, perpetuation, repression or termination of polypeptide synthesis at the ribosome.

Identifier: GO:0045182
Parent terms: is a molecular_function
Aspect: molecular function
Evidence codes: IEA electronic annotation

Genes annotated directly (1):
- B9J08_005458: enables, IEA
